gga-let-7g-3p
Gallus gallus, miRDB v6.0

Method: targets predicted by MirTarget, scored from 50 to 100; a score above 80 is most likely real

Predicted targets, score 80 to 90 (141):
GNG5, AAK1, ZC3H12B, AKNAD1, TCF7L2, RNF146, KIF3A, DIPK2A, KDM2B, VEZF1, RBMS3, RALYL, SUSD2, VLDLR, MBNL3, KCNJ1, ATP2A2, ERN1, UBE2G1, RBM27, SRPK2, FSTL3, RUFY1, GOLGA7, ARID4B,
AP1S3, TM4SF18, SSU72, PRDX1, NPY5R, WTAP, GNA13, SMS, CDKL5, RAC1, MIER3, CPSF6, NAMPTP1, SCAF8, SGTB, RXFP2, CBX8, HMP19, KIF26A, ABCE1, TIAL1, BTBD1, GSK3A, ATP9B, EIF4ENIF1,
ATP5C1, DTNB, GNB1, RBMS1, EXTL2, TCTN1, FST, MTRR, TBC1D20, MYBL1, PITPNM2, SGK1, HMGB1, C2H9ORF30, CPEB3, IVD, ANTXR1, ADAM22, IRS4, ZMAT5, CDS2, GPC4, PLRG1, FGD4, TGFBRAP1,
SCUBE1, PALMD, ZIC2, EBF3, SLF2, RIC3, SLC7A13, TOR3A, PHTF1, SMARCC1, TSPAN1, CARMIL1, ZFYVE21, POM121C, POLDIP2, PLCG2, ANKRD1, SNTA1, ARL8A, TBP, FOXB1, GAD2, FRMPD2, RAB3A, SRSF3,
BRD10, VKORC1L1, FAM126A, MESP1, DNAJB12, NDNF, GRTP1, LOC422895, WWP1, GPRC5B, SFSWAP, SALL1, MTPAP, MBNL2, PDXDC1, CLINT1, AP1AR, MEA1, MBD5, CCNC, EPC1, PABIR2, MAST4, SFRP2, KCTD2,
COQ8A, PSMA6, TIMM22, ZDHHC21, GGNBP2, KLHL20, RAB39B, RABEP1, RAB22A, NADK, VAMP7, TFB1M, BAZ1A, MLLT10, ZNF385D, FAM169A

Predicted targets, score 90 to 100 (86):
- ADGRL2 (adhesion G protein-coupled receptor L2)
- ANKRD12 (ankyrin repeat domain 12)
- ARFGEF1 (ADP ribosylation factor guanine nucleotide exchange factor 1)
- ATL2 (atlastin GTPase 2)
- ATRN (attractin)
- BCAN (brevican)
- BCL6 (BCL6 transcription repressor)
- CADM2 (cell adhesion molecule 2)
- CCSER1 (coiled-coil serine rich protein 1)
- CDH11 (cadherin 11)
- CDYL (chromodomain Y-like)
- CEP170B (centrosomal protein 170B)
- CKMT2 (creatine kinase, mitochondrial 2)
- CNTN1 (contactin 1)
- CTDSPL2 (CTD small phosphatase like 2)
- CUL1 (cullin 1)
- DACH1 (dachshund family transcription factor 1)
- DCBLD2 (discoidin, CUB and LCCL domain containing 2)
- DCUN1D1 (defective in cullin neddylation 1 domain containing 1)
- DUSP6 (dual specificity phosphatase 6)
- FAM162B (family with sequence similarity 162 member B)
- FBXL2 (F-box and leucine rich repeat protein 2)
- FLI1 (Fli-1 proto-oncogene, ETS transcription factor)
- FLRT3 (fibronectin leucine rich transmembrane protein 3)
- GALK1 (galactokinase 1)
- GDNF (glial cell derived neurotrophic factor)
- GNPDA2 (glucosamine-6-phosphate deaminase 2)
- GPR12 (G protein-coupled receptor 12)
- GTF2A1 (general transcription factor IIA subunit 1)
- HCFC2 (host cell factor C2)
- HMGB2 (high mobility group box 2)
- HOOK3 (hook microtubule tethering protein 3)
- HOXA4 (homeobox A4)
- HS3ST1 (heparan sulfate-glucosamine 3-sulfotransferase 1)
- IST1 (IST1, ESCRT-III associated factor)
- KAT6B (lysine acetyltransferase 6B)
- KATNAL1 (katanin catalytic subunit A1 like 1)
- KCTD10 (potassium channel tetramerization domain containing 10)
- KDM3A (lysine demethylase 3A)
- KIF5B (kinesin family member 5B)
- KLF3 (Kruppel-like factor 3 (basic))
- KLF7 (Kruppel like factor 7)
- KPNA4 (karyopherin subunit alpha 4)
- MAK16 (MAK16 homolog)
- MALSU1 (mitochondrial assembly of ribosomal large subunit 1)
- MBTD1 (mbt domain containing 1)
- MPPE1 (metallophosphoesterase 1)
- MTMR10 (myotubularin related protein 10)
- NEO1 (neogenin 1)
- NRG2 (neuregulin 2)
- NT5DC3 (5'-nucleotidase domain containing 3)
- PBRM1 (polybromo 1)
- PDLIM3 (PDZ and LIM domain 3)
- PPP1CC (protein phosphatase 1 catalytic subunit gamma)
- PPP4R1 (protein phosphatase 4 regulatory subunit 1)
- PRRX2 (paired related homeobox 2)
- PSMA2 (proteasome subunit alpha 2)
- PSMA5 (proteasome subunit alpha 5)
- RAB14 (RAB14, member RAS oncogene family)
- RAB5C (RAB5C, member RAS oncogene family)
- RC3H2 (ring finger and CCCH-type domains 2)
- REV3L (REV3 like, DNA directed polymerase zeta catalytic subunit)
- RFX4 (regulatory factor X4)
- SAT1 (spermidine/spermine N1-acetyltransferase 1)
- SCN2B (sodium voltage-gated channel beta subunit 2)
- SEC24C (SEC24 homolog C, COPII coat complex component)
- SEMA3D (semaphorin 3D)
- SHPRH (SNF2 histone linker PHD RING helicase)
- SLC20A2 (solute carrier family 20 member 2)
- SLC7A14 (solute carrier family 7 member 14)
- SNCA (synuclein alpha)
- SP3 (Sp3 transcription factor)
- STAG1 (stromal antigen 1)
- STRBP (spermatid perinuclear RNA binding protein)
- STXBP5L (syntaxin binding protein 5 like)
- SUPT3H (SPT3 homolog, SAGA and STAGA complex)
- SUSD6 (sushi domain containing 6)
- TAB2 (TGF-beta activated kinase 1/MAP3K7 binding protein 2)
- TANC2 (tetratricopeptide repeat, ankyrin repeat and coiled-coil containing 2)
- TBC1D22B (TBC1 domain family member 22B)
- TENM3 (teneurin transmembrane protein 3)
- TMEM117 (transmembrane protein 117)
- TMEM150C (transmembrane protein 150C)
- USP6NL (USP6 N-terminal like)
- WARS (tryptophanyl-tRNA synthetase)
- ZEB1 (zinc finger E-box binding homeobox 1)

Transcript models since retired from RefSeq, score 80 or more (132):
XM_001233369, XM_004935478, XM_004935601, XM_004939667, XM_004939730, XM_004939737, XM_004940500, XM_004940501, XM_004940502, XM_004940505, XM_004940506, XM_004940510, XM_004947552, XM_015274725, XM_015275234, XM_015275593, XM_015275602, XM_015276006, XM_015277249, XM_015277279, XM_015277531, XM_015277532, XM_015278140, XM_015279053, XM_015279424,
XM_015279789, XM_015279888, XM_015280105, XM_015280187, XM_015280494, XM_015281305, XM_015281434, XM_015282021, XM_015282478, XM_015282498, XM_015282508, XM_015282737, XM_015282797, XM_015282800, XM_015282801, XM_015282802, XM_015282803, XM_015282804, XM_015283569, XM_015283570, XM_015283571, XM_015284275, XM_015284687, XM_015284688, XM_015284689,
XM_015284690, XM_015284937, XM_015284938, XM_015284939, XM_015284940, XM_015284941, XM_015284942, XM_015285103, XM_015285137, XM_015285138, XM_015285139, XM_015285140, XM_015285288, XM_015285289, XM_015286508, XM_015287594, XM_015287771, XM_015287860, XM_015287861, XM_015287862, XM_015287863, XM_015287865, XM_015287866, XM_015287867, XM_015287868,
XM_015287980, XM_015288302, XM_015288303, XM_015288324, XM_015288709, XM_015288839, XM_015289023, XM_015289027, XM_015289044, XM_015289230, XM_015289876, XM_015289883, XM_015289884, XM_015290641, XM_015293048, XM_015293049, XM_015293051, XM_015294029, XM_015294033, XM_015294295, XM_015294793, XM_015294795, XM_015294798, XM_015295017, XM_015295028,
XM_015295033, XM_015295037, XM_015295055, XM_015295075, XM_015295092, XM_015295105, XM_015295110, XM_015295360, XM_015295361, XM_015295365, XM_015295366, XM_015295367, XM_015295865, XM_015296049, XM_015296211, XM_015296392, XM_015297336, XM_015297337, XM_015298414, XM_015298417, XM_015298418, XM_015298736, XM_015299379, XM_015299381, XM_015299973,
XM_413799, XM_414166, XM_419507, XM_424470, XM_424781, XM_425553, XM_428938
